Organism: Rattus norvegicus
Source: Gene Ontology annotations
Aspect: biological process
Evidence codes: IBA biological aspect of ancestor; IDA direct assay; IEA electronic annotation; IMP mutant phenotype; ISO sequence orthology; ISS sequence or structural similarity

Genes annotated directly (14):
- Oxa1l (OXA1L mitochondrial inner membrane insertase): involved in, IEA; ISO
- Bloc1s1 (biogenesis of lysosomal organelles complex-1, subunit 1): involved in, ISS; ISO
- mt-Co1 (cytochrome c oxidase I, mitochondrial): involved in, IEA; IBA
- Ucn (urocortin): involved in, IDA PMID:11597609
- LOC120101654 (mitochondrial fission regulator 1-like): involved in, IEA
- Uqcr10 (ubiquinol-cytochrome c reductase, complex III subunit X): involved in, IEA
- Mfn2 (mitofusin 2): involved in, ISS; ISO
- Mtfr1 (mitochondrial fission regulator 1): involved in, ISS; IBA; ISO
- Adsl (adenylosuccinate lyase): involved in, IMP PMID:3777158
- Mdh2 (malate dehydrogenase 2): involved in, IEA; ISO
- Atp5f1d (ATP synthase F1 subunit delta): involved in, ISS; ISO
- Mtfr2 (mitochondrial fission regulator 2): involved in, IBA; ISO
- Sirt3 (sirtuin 3): involved in, IEA; ISO
- Mup4l1 (major urinary protein 4 like 1): involved in, ISS

Genes annotated directly: acts upstream of or within, ISO (5):
Cat, Fxn, Pank2, Ahdc1, Cox10

Genes annotated directly: involved in, IBA (5):
- mt-Nd1 (NADH dehydrogenase 1, mitochondrial)
- mt-Nd4 (NADH dehydrogenase 4, mitochondrial)
- Mtfr1l (mitochondrial fission regulator 1-like)
- Ndufs7 (NADH:ubiquinone oxidoreductase core subunit S7)
- Sdhb (succinate dehydrogenase complex iron sulfur subunit B)

Further genes annotated to more specific terms (199):
Atp5pf, Pklr, Ndp, Uqcr11l1, Idh2, mt-Nd6, Gapdhl10, Bdnf, 4933405O20Rikl, Slc25a52, Idh3g, Cycsl2, Aldoa, ENSRNOG00000062467, ENSRNOG00000066702, Galk1, Coq9, Mir451a, Ndufv2, Enpp1, LOC134483923, Sdhaf2, Hk3, Ogdhl, Mfsd8,
Uqcrc1, Fkrp, Atp5me, Pfkfb1, Pdhb, mt-Atp8, LOC108352348, mt-Nd5, Ndufa7, Ndufa11, Tpi1l2, LOC120093241, Sdhc, Ndufs2, Atp5f1e, AABR07071101.1, Ndufa10, Pfkl, Cox6a1, Suclg2, LOC120101714, ENSRNOG00000063421, Cycs, Atp5mg, Cox8b,
Cox7b, Adpgk, Cox5b, LOC134481589, Pgk2, mt-Nd3, mt-Nd2, Gapdhl3, Idh3a, Aldoart2, Aco2, Atp5f1c, Hk2, Tpi1, Cox7cl1, Cox5a, Cyct, Ndufb6, LOC134480898, ENSRNOG00000069425, Dlst, Cox7a2l, Fh, mt-Co2, Cox6b1,
LOC120097699, AABR07028748.1, LOC134480667, Cyc1, Pdhx, mt-Atp6, Sucla2, Sdhd, Pgk1, Bcl2l13, Pfkp, Ucp2, Ndufs3, Stoml2, Msh2, ENSRNOG00000070267, Nit2, Gapdh, C9h2orf69, Fabp1, Ndufs4, LOC100361008, Bpgm, Pgam2, Slc25a51,
Gpi, Atp5pd, Ndufb8, Ndufa12, Cox6b2, mt-Nd4l, Pfkfb2, Uqcrb, Uqcrfs1, Suclg1, Ndufs1, Eno1, Hkdc1, Ndufv1, Pdha2, Kgd4, Uqcr11, Slc25a51l1, Pfkfb3, Tpi1l1, Ndufb3l1, Mims2, Eno3, Aldoc, Pfkfb4,
Pgam1, Aldob, Cox4i1, Cox4i2, Hspa12a, Cox7b2, Atp5po, Eno4, Mpc2, Col6a1, Cs, mt-Cytb, Selenon, Ak2, ENSRNOG00000066746, Cox7c, Mir100hgl, Foxk1, Pkm, Cox8a, Pdha1, LOC120096209, Dld, Ogdh, Atp5mf,
Cox7a1, Sdha, Pgk1l1, mt-Co3, Ndufb3l3, Atp5pb, Gck, Dlat, Mtch2, Ndufs8, Mttp, Uqcrbl1, L2hgdh, Ndufa8, Galt, Eno2, Ndufs6, Gapdhs, AC110981.1, Uqcc3, Uqcrq, Pkml1, Cox6c, LOC246267, Pdk4,
Atp5f1a, Ndufc2, Uqcrh, Snca, Bid, Ndufa10l1, Ndufb3, Idh3b, Pfkm, Cox7a2, Foxk2, Mdh1, Ndufv3, Atp5f1b, Hk1, Mpc1, Dguok, Idh1, Coq7, Ndufb9, Cox8c, Lipa, Gapdhl2, Cox6a2

GO term: aerobic respiration
The enzymatic release of energy from inorganic and organic compounds (especially carbohydrates and fats) which requires oxygen as the terminal electron acceptor.
Identifier: GO:0009060
Parent terms: is a cellular respiration
Child terms with annotated genes: pyruvate decarboxylation to acetyl-CoA (9); glycolytic process (67); tricarboxylic acid cycle (29); oxidative phosphorylation (113); aerobic electron transport chain (75)
